Organism: Homo sapiens
Source: Enrichr library PhenGenI Association 2021
Set type: genes mapped to variants associated with a trait
Resource: https://www.ncbi.nlm.nih.gov/gap/phegeni

Genes (26):
- BUD13 (BUD13 spliceosome associated protein)
- CAP2 (cyclase associated actin cytoskeleton regulatory protein 2)
- CHD1L (chromodomain helicase DNA binding protein 1 like)
- COPB1 (coat protein complex I subunit beta 1)
- EDIL3 (EGF like and discoidin domains 3)
- FAM110C (family with sequence similarity 110 member C)
- FMO5 (flavin containing dimethylaniline monoxygenase 5)
- LINC00970 (long independently transcribed non-coding RNA 970)
- MIR5693 (microRNA 5693)
- MRPL37 (mitochondrial ribosomal protein L37)
- NOSTRIN (nitric oxide synthase trafficking)
- NPAS3 (neuronal PAS domain protein 3)
- NUDT12 (nudix hydrolase 12)
- PRKN (parkin RBR E3 ubiquitin protein ligase)
- RAB9BP1 (RAB9B, member RAS oncogene family pseudogene 1)
- RPL15P15 (ribosomal protein L15 pseudogene 15)
- RPL32P14 (ribosomal protein L32 pseudogene 14)
- RPL36AP21 (ribosomal protein L36a pseudogene 21)
- RRAS2 (RAS related 2)
- SERPINE3 (serpin family E member 3)
- SH3YL1 (SH3 and SYLF domain containing 1)
- ST6GALNAC3 (ST6 N-acetylgalactosaminide alpha-2,6-sialyltransferase 3)
- THADA (THADA armadillo repeat containing)
- UBE2O (ubiquitin conjugating enzyme E2 O)
- ZBTB20 (zinc finger and BTB domain containing 20)
- ZNF521 (zinc finger protein 521)

Set: DNA, Mitochondrial
